Organism: Homo sapiens
Source: Rat Genome Database disease ontology annotations
Evidence codes: EXP inferred from experiment; IAGP association of genotype and phenotype

Genes annotated directly (3):
- SEC23A (SEC23 homolog A, COPII component): EXP from CTD PMID:17981132; IAGP from ClinVar; IAGP from OMIM; 4 more
- ERGIC2 (ERGIC and golgi 2): IAGP from ClinVar PMID:25741868
- LMNA (lamin A/C): IAGP from ClinVar PMID:10939567

Disease: craniolenticulosutural dysplasia
A syndrome in neonates that is characterized by facial dysmorphism, late-closing fontanels, cataract, and skeletal defects. It has material basis in the mutation of the SEC23A gene on the 14th chromosome, with the underproduction in the collagen secreting pathway and distension of endoplasmic reticulum leading to bone defects.
Identifier: DOID:0070307
Synonyms: Boyadjiev-Jabs syndrome; CLSD; cranio-lenticulo-sutural dysplasia, CLSD
Parent terms: is a autosomal recessive disease; is a bone development disease; is a syndrome; is a Craniofacial Abnormalities
